HDR through MMEJ (alt-NHEJ)
Homo sapiens, miEAA, miRPathDB Reactome mature

microRNAs (5):
- hsa-miR-4324
- hsa-miR-1200
- hsa-miR-34a-5p
- hsa-miR-193b-3p
- hsa-miR-544b
